Phyllomedusa tarsius: curated Gene Ontology annotations
Source: UniProt-GOA
Evidence codes: EXP inferred from experiment

extracellular region (cellular component, GO:0005576)
- A0A5P9NYS6 (Dermaseptin-PT9): located in, EXP PMID:31635388
- A0A1M4BLT1 (Medusin-PT): located in, EXP PMID:28469603
